Organism: Danio rerio
Source: ZFIN single-gene phenotypes, by affected structure or process
Aspect: zebrafish anatomy

Genes whose perturbation gives this phenotype (1):
- crocc2 (ciliary rootlet coiled-coil, rootletin family member 2): (morphology) crocc2<sa20707/sa20707> ZDB-PUB-210316-19

Phenotype: coronoid process
Cartilaginous protrusion on the posterodorsal region of Meckel's cartilage.  The coronoid process of Meckel's cartilage  forms the dorsal portion of the articulation with the  anteroventral corner of  the palatoquadrate.
Identifier: ZFA:0005905
Synonyms:  coronoid process of Meckel's cartilage
Parent terms: is a anatomical entity; is a cartilaginous projection; part of Meckel's cartilage
